Organism: Mus musculus (genes given as human orthologs)
Source: Harmonizome dataset MPO Gene-Phenotype Associations
Set type: phenotype
Association: gene-phenotype associations from phenotyping studies of knockout mice
Measurement: association by various assays depending on phenotype

Genes (22):
- ABCB11 (ATP binding cassette subfamily B member 11)
- ABCB4 (ATP binding cassette subfamily B member 4)
- ABCC2 (ATP binding cassette subfamily C member 2)
- ABCG5 (ATP binding cassette subfamily G member 5)
- ADA (adenosine deaminase)
- AHR (aryl hydrocarbon receptor)
- ARL3 (ARF like GTPase 3)
- ATP8B1 (ATPase phospholipid transporting 8B1)
- ATXN2 (ataxin 2)
- CYP8B1 (cytochrome P450 family 8 subfamily B member 1)
- MAP3K14 (mitogen-activated protein kinase kinase kinase 14)
- NR1H4 (nuclear receptor subfamily 1 group H member 4)
- P2RY13 (purinergic receptor P2Y13)
- PCTP (phosphatidylcholine transfer protein)
- PEX1 (peroxisomal biogenesis factor 1)
- PEX2 (peroxisomal biogenesis factor 2)
- PKD1 (polycystin 1, transient receptor potential channel interacting)
- PKD2 (polycystin 2, transient receptor potential cation channel)
- PKHD1 (PKHD1 ciliary IPT domain containing fibrocystin/polyductin)
- SCP2 (sterol carrier protein 2)
- SIK3 (SIK family kinase 3)
- STARD10 (StAR related lipid transfer domain containing 10)

Gene list: abnormal bile duct physiology
any functional anomaly of the channels that secrete bile from the liver to the gall bladder and intestines (Mammalian Phenotype Ontology, MP_0003252)
Link: http://www.informatics.jax.org/searches/Phat.cgi?id=MP:0003252
